oxidoreductase activity, acting on other nitrogenous compounds as donors (GO:0016661)
Homo sapiens, miEAA, GO Annotations indirect mature

microRNAs (84):
- hsa-miR-100-5p
- hsa-miR-122-3p
- hsa-miR-1227-3p
- hsa-miR-1228-3p
- hsa-miR-1236-3p
- hsa-miR-1247-3p
- hsa-miR-1278
- hsa-miR-1304-3p
- hsa-miR-1307-3p
- hsa-miR-140-3p
- hsa-miR-155-5p
- hsa-miR-193a-3p
- hsa-miR-193b-3p
- hsa-miR-1976
- hsa-miR-2115-5p
- hsa-miR-2276-3p
- hsa-miR-26b-5p
- hsa-miR-3187-3p
- hsa-miR-3190-5p
- hsa-miR-3194-3p
- hsa-miR-320a-3p
- hsa-miR-320b
- hsa-miR-320c
- hsa-miR-320d
- hsa-miR-34b-3p
- hsa-miR-4258
- hsa-miR-4267
- hsa-miR-4268
- hsa-miR-4279
- hsa-miR-4284
- hsa-miR-4428
- hsa-miR-4429
- hsa-miR-4434
- hsa-miR-4448
- hsa-miR-4516
- hsa-miR-4529-5p
- hsa-miR-4638-5p
- hsa-miR-4659a-3p
- hsa-miR-4659b-3p
- hsa-miR-4668-5p
- hsa-miR-4691-5p
- hsa-miR-4701-5p
- hsa-miR-4707-3p
- hsa-miR-4715-3p
- hsa-miR-4722-3p
- hsa-miR-4735-5p
- hsa-miR-4772-3p
- hsa-miR-4775
- hsa-miR-4793-5p
- hsa-miR-4794
- hsa-miR-5001-3p
- hsa-miR-5003-3p
- hsa-miR-513b-3p
- hsa-miR-516a-3p
- hsa-miR-516b-3p
- hsa-miR-5196-3p
- hsa-miR-5703
- hsa-miR-576-3p
- hsa-miR-627-3p
- hsa-miR-664a-5p
- hsa-miR-6727-3p
- hsa-miR-6728-3p
- hsa-miR-6741-3p
- hsa-miR-6747-3p
- hsa-miR-6765-3p
- hsa-miR-6772-3p
- hsa-miR-6778-3p
- hsa-miR-6789-3p
- hsa-miR-6791-3p
- hsa-miR-6792-3p
- hsa-miR-6796-3p
- hsa-miR-6829-3p
- hsa-miR-6836-3p
- hsa-miR-6875-3p
- hsa-miR-6881-3p
- hsa-miR-6890-3p
- hsa-miR-7151-3p
- hsa-miR-7162-5p
- hsa-miR-7977
- hsa-miR-877-3p
- hsa-miR-892b
- hsa-miR-9-3p
- hsa-miR-941
- hsa-miR-942-5p
